Phenotype: antennal lobe glomerulus DP1l
Species: Drosophila melanogaster
Database: FlyBase phenotype annotations (phenotypic class, or the anatomical structure affected)
Description: DP1 glomerulus lateral to DP1m and dorsomedial to glomerulus DL2d. It is larger in females than males (Grabe et al, 2016).
Identifier: FBbt:00007098
Synonyms: antennal lobe glomerulus DP1 lateral compartment; DP1l
Parent terms: is a antennal lobe glomerulus DP1; is a adult olfactory antennal lobe glomerulus

Genes whose perturbation gives this phenotype (1):
- nub (nubbin): nub<2> PMID:17220884
